Gene list: AMYOTROPHIC LATERAL SCLEROSIS
Species: Homo sapiens
Database: Enrichr library ClinVar 2025
Set type: genes associated with a disease
Resource: https://www.ncbi.nlm.nih.gov/clinvar/

Genes (35):
ALS2, ANG, ANXA11, ATXN2, CCNF, CHRNA4, DCTN1, ERBB4, FIG4, FUS, GRN, HNRNPA1, KANK1, KIF5A, MASP2, MATR3, NEFH, NEK1, OPTN, PFN1, PNPLA6, PRPH2, SCAF4, SCFD1, SETX,
SIGMAR1, SOD1, SPG11, SPTLC1, SQSTM1, TARDBP, TBK1, TRPV4, UNC13A, VAPB
